Bursitis
Homo sapiens, Enrichr library PheWeb 2019

Set type: genes mapped to variants associated with a trait
Resource: http://pheweb.sph.umich.edu/

Genes (30):
AJAP1, ARID1B, C2CD4A, C2CD4B, EFNB2, GUCY1A1, H1-2, H2AC4, H2AC6, H2BC3, H2BC4, H3C3, HFE, HTR1A, IGFBP7, IRX3, ITPRIPL2, KSR2, MAL2, MATN1, MRAS, NTS, OSBPL3, PARD3B, PPP2R5C,
RASSF9, RNF180, ROBO1, SLC2A14, TRIB2
